Organism: Mus musculus
Source: singleCellBase
Tissue: Heart

Markers, PMID 32013057 (35):
Abca8b, Adam23, Adgrg6, Adgrl3, Afap1l2, Aspa, Cadm1, Chl1, Deptor, Dlgap1, Egflam, Epb41l4b, Frmd4a, Frmd5, Gfra2, Gli1, Gpm6b, Gria3, Il1rap, Il34, Iqgap2, Kcnh8, Klhl29, Map2, Matn2,
Mbp, Ncam1, Ncam2, Pappa, Scn7a, Slc22a23, Slc35f1, Snca, Tenm3, Zeb2

Markers, PMID 30912746 (2):
Kcna1, Plp1

Cell type: Glial cells, Heart
Subtypes: Cardiac glial cells
Papers: Single-Nucleus Sequencing of an Entire Mammalian Heart: Cell Type Composition and Velocity | Single-cell expression profiling reveals dynamic flux of cardiac stromal, vascular and immune cells in health and injury
